Gene set: REACTOME_HYALURONAN_DEGRADATION
Species: Homo sapiens
Database: MSigDB 2026.2.Hs, Reactome pathways
Description: Hyaluronan degradation
Exact source: R-HSA-2160916

Members (16):
SLC17A5, SLC9A1, CHP1, HYAL3, SPAM1, HYAL4, GUSB, HMMR, CD44, HYAL2, HEXB, LYVE1, HEXA, STAB2, CEMIP, HYAL1
